Organism: Homo sapiens
Source: DSigDB
Evidence: PubChem bioassay activity

Targets (2):
- AR (androgen receptor): Potency 45.7425 uM; AR Potency (uM) 54.9474 uM; Potency 57.097 uM
- TDP1 (tyrosyl-DNA phosphodiesterase 1): Potency 6.4252 uM

Compound: Etonitazene
